Adipocyte
Mus musculus, miEAA, TransmiR Tissues precursor

microRNAs (851):
mmu-mir-7a-1, mmu-mir-7070, mmu-mir-6416, mmu-mir-6943, mmu-mir-707, mmu-mir-7046, mmu-mir-7674, mmu-let-7a-1, mmu-mir-6933, mmu-mir-199b, mmu-mir-30d, mmu-mir-1954, mmu-mir-5116, mmu-mir-340, mmu-mir-6387, mmu-mir-467b, mmu-mir-7048, mmu-mir-3080, mmu-mir-466f-3, mmu-mir-7660, mmu-mir-6936, mmu-mir-1843a, mmu-mir-8113, mmu-mir-3112, mmu-mir-713,
mmu-mir-8104, mmu-mir-103-1, mmu-mir-669b, mmu-mir-6715, mmu-mir-1a-2, mmu-mir-3066, mmu-mir-130b, mmu-mir-30e, mmu-mir-7687, mmu-mir-7688, mmu-mir-6540, mmu-mir-1905, mmu-mir-7007, mmu-mir-6366, mmu-mir-7233, mmu-mir-3074-1, mmu-mir-16-1, mmu-mir-6978, mmu-mir-6996, mmu-mir-3104, mmu-mir-1903, mmu-mir-5136, mmu-mir-6900, mmu-mir-466c-3, mmu-mir-6348,
mmu-mir-211, mmu-mir-6345, mmu-mir-5620, mmu-mir-12196, mmu-mir-1931, mmu-mir-5621, mmu-mir-7050, mmu-let-7f-2, mmu-mir-7680, mmu-mir-12183, mmu-mir-1306, mmu-mir-6948, mmu-mir-129-1, mmu-mir-12180, mmu-mir-12188, mmu-mir-5129, mmu-mir-6915, mmu-mir-181b-1, mmu-mir-706, mmu-mir-7043, mmu-mir-29a, mmu-mir-8112, mmu-mir-7219, mmu-mir-26a-1, mmu-mir-16-2,
mmu-mir-6908, mmu-mir-686, mmu-mir-6966, mmu-mir-6927, mmu-mir-669e, mmu-mir-5616, mmu-mir-1970b, mmu-mir-466e, mmu-mir-12198, mmu-mir-6414, mmu-mir-3966, mmu-mir-7067, mmu-mir-8099-1, mmu-mir-7004, mmu-mir-449c, mmu-mir-7225, mmu-mir-466l, mmu-mir-762, mmu-mir-12191, mmu-mir-6942, mmu-mir-8118, mmu-mir-664, mmu-mir-1981, mmu-mir-7080, mmu-mir-7032,
mmu-mir-193a, mmu-mir-8108, mmu-mir-297b, mmu-mir-7679, mmu-mir-2137, mmu-mir-719, mmu-mir-669k, mmu-mir-206, mmu-mir-669a-12, mmu-mir-1933, mmu-mir-466f-1, mmu-mir-467a-7, mmu-mir-5114, mmu-mir-7005, mmu-mir-8119, mmu-mir-7077, mmu-mir-19b-1, mmu-mir-6352, mmu-mir-6239, mmu-mir-93, mmu-let-7a-2, mmu-mir-6897, mmu-mir-1966, mmu-mir-219c, mmu-mir-466q,
mmu-mir-669p-2, mmu-mir-1946b, mmu-mir-6901, mmu-mir-7237, mmu-mir-297a-2, mmu-mir-6902, mmu-mir-5101, mmu-mir-669d, mmu-mir-6402, mmu-mir-467a-8, mmu-mir-7085, mmu-mir-7052, mmu-mir-12194, mmu-mir-182, mmu-mir-3101, mmu-mir-6346, mmu-mir-3071, mmu-mir-3058, mmu-mir-7014, mmu-mir-3473c, mmu-mir-130a, mmu-mir-5107, mmu-mir-3473f, mmu-mir-466b-6, mmu-mir-5624,
mmu-mir-12202, mmu-mir-92b, mmu-mir-7578, mmu-mir-669a-4, mmu-mir-6399, mmu-mir-3620, mmu-mir-6541, mmu-mir-326, mmu-mir-6516, mmu-mir-6374, mmu-mir-467a-5, mmu-mir-7235, mmu-mir-6947, mmu-mir-680-1, mmu-mir-7074, mmu-mir-423, mmu-mir-6975, mmu-mir-7231, mmu-mir-467c, mmu-mir-697, mmu-mir-3474, mmu-mir-30c-2, mmu-mir-12185, mmu-mir-188, mmu-mir-8111,
mmu-mir-705, mmu-mir-7011, mmu-mir-6980, mmu-mir-133b, mmu-let-7e, mmu-mir-3470a, mmu-mir-7057, mmu-mir-106b, mmu-mir-28c, mmu-mir-6349, mmu-mir-467e, mmu-mir-675, mmu-mir-6987, mmu-let-7f-1, mmu-mir-1927, mmu-mir-1970c, mmu-mir-7090, mmu-mir-3473g, mmu-mir-6977, mmu-mir-7041, mmu-mir-129-2, mmu-mir-1199, mmu-mir-763, mmu-mir-12205, mmu-mir-6371,
mmu-mir-7000, mmu-mir-7663, mmu-mir-491, mmu-mir-6391, mmu-mir-17, mmu-mir-344i, mmu-mir-7083, mmu-mir-12190, mmu-let-7b, mmu-mir-7023, mmu-mir-7001, mmu-mir-12204, mmu-mir-6932, mmu-mir-151, mmu-mir-6899, mmu-mir-6236, mmu-mir-7671, mmu-mir-598, mmu-mir-721, mmu-mir-466g, mmu-mir-3082, mmu-mir-7672, mmu-mir-297a-3, mmu-mir-3618, mmu-mir-669a-10,
mmu-mir-676, mmu-mir-3475, mmu-mir-7063, mmu-mir-7654, mmu-mir-669j, mmu-mir-7060, mmu-mir-3960, mmu-mir-6918, mmu-mir-1932, mmu-mir-669l, mmu-mir-8109, mmu-mir-12187, mmu-mir-5615-2, mmu-mir-3473e, mmu-mir-669a-8, mmu-mir-466a, mmu-mir-7039, mmu-mir-8116, mmu-mir-343, mmu-mir-466o, mmu-mir-9769, mmu-mir-3076, mmu-mir-23a, mmu-mir-7003, mmu-mir-6965,
mmu-mir-7033, mmu-mir-6926, mmu-mir-466m, mmu-mir-12195, mmu-mir-149, mmu-mir-691, mmu-mir-6930, mmu-mir-6481, mmu-mir-7035, mmu-mir-7213, mmu-mir-361, mmu-mir-7116, mmu-mir-297c, mmu-mir-375, mmu-mir-181a-1, mmu-mir-12197, mmu-mir-1948, mmu-mir-669m-1, mmu-mir-5619, mmu-mir-7025, mmu-mir-669p-1, mmu-mir-7036b, mmu-mir-217, mmu-mir-592, mmu-mir-6910,
mmu-mir-6945, mmu-mir-7647, mmu-mir-1897, mmu-mir-26b, mmu-mir-6409, mmu-mir-7670, mmu-mir-7655, mmu-mir-421, mmu-mir-7019, mmu-mir-718, mmu-let-7c-2, mmu-mir-20a, mmu-mir-3103, mmu-mir-132, mmu-mir-8120, mmu-mir-3102, mmu-mir-3061, mmu-mir-7653, mmu-mir-582, mmu-mir-128-1, mmu-mir-6995, mmu-mir-322, mmu-mir-467d, mmu-mir-7009, mmu-mir-7068,
mmu-mir-669m-2, mmu-mir-7677, mmu-mir-669a-6, mmu-mir-8106, mmu-mir-7044, mmu-mir-6998, mmu-mir-6396, mmu-mir-6928, mmu-mir-6963, mmu-mir-6921, mmu-mir-8095, mmu-mir-7648, mmu-mir-3099, mmu-mir-6925, mmu-mir-6420, mmu-mir-1942, mmu-mir-3971, mmu-mir-6903, mmu-mir-7027, mmu-mir-6962, mmu-mir-5617, mmu-mir-7236, mmu-mir-466b-2, mmu-mir-1951, mmu-mir-3084-1,
mmu-mir-147, mmu-mir-3069, mmu-mir-1271, mmu-mir-466p, mmu-mir-6418, mmu-mir-297a-4, mmu-mir-466b-1, mmu-mir-6938, mmu-mir-5112, mmu-let-7g, mmu-mir-186, mmu-mir-1894, mmu-mir-466b-7, mmu-mir-484, mmu-mir-6999, mmu-mir-6969, mmu-mir-6922, mmu-mir-7b, mmu-mir-499, mmu-mir-351, mmu-mir-7218, mmu-mir-7081, mmu-mir-511, mmu-mir-194-2, mmu-mir-8115,
mmu-mir-6415, mmu-mir-7661, mmu-mir-6950, mmu-mir-1934, mmu-mir-18a, mmu-mir-6924, mmu-mir-6984, mmu-mir-7061, mmu-mir-3075, mmu-mir-6935, mmu-mir-6929, mmu-mir-6989, mmu-mir-6957, mmu-mir-467a-9, mmu-mir-1928, mmu-mir-210, mmu-mir-148a, mmu-mir-6988, mmu-mir-3064, mmu-mir-3087, mmu-mir-6934, mmu-mir-6972, mmu-mir-6405, mmu-mir-3113, mmu-mir-7119,
mmu-mir-5618, mmu-mir-3081, mmu-mir-669d-2, mmu-mir-214, mmu-mir-185, mmu-mir-125a, mmu-mir-8094, mmu-mir-6956, mmu-mir-466c-1, mmu-mir-6914, mmu-mir-6385, mmu-mir-32, mmu-mir-669a-2, mmu-mir-7064, mmu-mir-7082, mmu-mir-5627, mmu-mir-3473d, mmu-mir-7088, mmu-mir-320, mmu-mir-8097, mmu-mir-6912, mmu-mir-7030, mmu-mir-3100, mmu-mir-3086, mmu-mir-879,
mmu-mir-1291, mmu-mir-6394, mmu-mir-7054, mmu-mir-7040, mmu-mir-215, mmu-mir-139, mmu-mir-8105, mmu-mir-133a-2, mmu-mir-5104b, mmu-mir-669a-5, mmu-mir-34a, mmu-mir-30c-1, mmu-mir-6911, mmu-mir-876, mmu-mir-1962, mmu-mir-702, mmu-mir-99b, mmu-mir-7022, mmu-mir-6538, mmu-mir-195a, mmu-mir-7650, mmu-mir-669g, mmu-mir-7062, mmu-mir-5134, mmu-mir-7018,
mmu-mir-568, mmu-mir-3097, mmu-mir-124b, mmu-mir-5118, mmu-mir-6940, mmu-mir-503, mmu-mir-3088, mmu-mir-7006, mmu-mir-212, mmu-mir-15b, mmu-mir-7076, mmu-mir-449a, mmu-mir-5098, mmu-mir-670, mmu-mir-22, mmu-mir-8102, mmu-mir-2861, mmu-mir-6959, mmu-mir-6369, mmu-mir-15a, mmu-mir-7240, mmu-mir-652, mmu-mir-669c, mmu-mir-345, mmu-mir-6985,
mmu-mir-684-1, mmu-mir-7071, mmu-mir-7666, mmu-mir-7651, mmu-mir-7059, mmu-mir-6769b, mmu-mir-500, mmu-mir-146a, mmu-mir-5124a, mmu-mir-6407, mmu-mir-6970, mmu-mir-7222, mmu-mir-3569, mmu-mir-695, mmu-mir-466n, mmu-mir-6923, mmu-mir-3067, mmu-mir-7069, mmu-mir-7668, mmu-mir-7075, mmu-mir-5132, mmu-mir-5100, mmu-mir-96, mmu-mir-218-2, mmu-mir-6992,
mmu-mir-148b, mmu-mir-194-1, mmu-mir-6392, mmu-mir-5626, mmu-mir-7091, mmu-mir-21a, mmu-mir-6400, mmu-mir-669a-3, mmu-mir-5133, mmu-mir-532, mmu-mir-674, mmu-mir-7214, mmu-mir-873a, mmu-mir-6968, mmu-mir-7681, mmu-mir-130c, mmu-mir-196a-1, mmu-mir-505, mmu-mir-7682, mmu-mir-466b-5, mmu-mir-6546, mmu-mir-1960, mmu-mir-7055, mmu-mir-3471-1, mmu-mir-24-1,
mmu-mir-3967, mmu-mir-27b, mmu-mir-5130, mmu-mir-877, mmu-mir-92a-1, mmu-mir-1190, mmu-mir-804, mmu-mir-1904, mmu-mir-688, mmu-mir-1964, mmu-mir-29c, mmu-mir-7224, mmu-mir-8107, mmu-mir-6916, mmu-mir-7226, mmu-mir-7676-2, mmu-mir-107, mmu-mir-7036a, mmu-mir-365-2, mmu-mir-8098, mmu-mir-6353, mmu-mir-684-2, mmu-mir-5113, mmu-mir-3095, mmu-mir-3093,
mmu-mir-7008, mmu-mir-12182, mmu-mir-6955, mmu-mir-3969, mmu-mir-6997, mmu-mir-199a-1, mmu-mir-3084-2, mmu-mir-1956, mmu-mir-3065, mmu-mir-5123, mmu-mir-3083b, mmu-mir-26a-2, mmu-mir-1983, mmu-mir-12186, mmu-mir-6406, mmu-mir-486a, mmu-mir-466b-3, mmu-mir-25, mmu-mir-680-3, mmu-mir-701, mmu-mir-146b, mmu-mir-143, mmu-mir-1947, mmu-mir-1249, mmu-mir-5622,
mmu-let-7i, mmu-mir-3062, mmu-mir-7685, mmu-mir-7066, mmu-mir-12201, mmu-mir-218-1, mmu-mir-1950, mmu-mir-1968, mmu-mir-1893, mmu-mir-8096, mmu-mir-12184, mmu-mir-6896, mmu-mir-193b, mmu-mir-5623, mmu-mir-6359, mmu-mir-125b-1, mmu-mir-6344, mmu-mir-7223, mmu-mir-7093, mmu-mir-3091, mmu-mir-8103, mmu-mir-1949, mmu-mir-1191b, mmu-mir-1943, mmu-mir-6358,
mmu-mir-1929, mmu-mir-7042, mmu-mir-374b, mmu-mir-3092, mmu-mir-7037, mmu-mir-378a, mmu-mir-3535, mmu-mir-677, mmu-mir-6953, mmu-mir-3094, mmu-mir-6539, mmu-mir-6981, mmu-mir-101b, mmu-mir-3060, mmu-mir-7664, mmu-mir-1936, mmu-mir-7117, mmu-mir-467a-10, mmu-mir-190b, mmu-mir-6973a, mmu-mir-7652, mmu-mir-9-3, mmu-mir-126a, mmu-mir-341, mmu-mir-191,
mmu-mir-497a, mmu-mir-207, mmu-mir-669a-9, mmu-mir-335, mmu-mir-6367, mmu-mir-8090, mmu-mir-6944, mmu-mir-466d, mmu-mir-698, mmu-mir-7676-1, mmu-mir-6958, mmu-mir-5046, mmu-mir-6377, mmu-mir-7015, mmu-mir-1955, mmu-mir-1892, mmu-mir-324, mmu-mir-681, mmu-mir-5128, mmu-mir-3074-2, mmu-mir-5709, mmu-mir-7028, mmu-mir-5103, mmu-mir-7089, mmu-mir-3109,
mmu-mir-23b, mmu-mir-7656, mmu-mir-1907, mmu-mir-467a-1, mmu-mir-8100, mmu-mir-122b, mmu-mir-1668, mmu-mir-12193, mmu-mir-7065, mmu-mir-9718, mmu-mir-219a-1, mmu-mir-7020, mmu-mir-7047, mmu-mir-7024, mmu-mir-5122, mmu-mir-574, mmu-mir-6951, mmu-mir-497b, mmu-mir-6994, mmu-mir-3057, mmu-mir-7084, mmu-mir-467a-2, mmu-mir-7678, mmu-mir-196a-2, mmu-mir-7683,
mmu-mir-760, mmu-mir-145a, mmu-mir-546, mmu-mir-29b-2, mmu-mir-486b, mmu-mir-5110, mmu-mir-21c, mmu-mir-7087, mmu-mir-6364, mmu-mir-6919, mmu-mir-5131, mmu-mir-7049, mmu-mir-3059, mmu-mir-669a-1, mmu-mir-6937, mmu-mir-6979, mmu-mir-7079, mmu-mir-8092, mmu-mir-1198, mmu-mir-7029, mmu-mir-8110, mmu-mir-362, mmu-mir-6904, mmu-mir-3079, mmu-mir-5710,
mmu-mir-744, mmu-mir-5615-1, mmu-mir-669o, mmu-mir-7026, mmu-mir-7659, mmu-mir-6964, mmu-mir-1898, mmu-mir-7013, mmu-mir-6931, mmu-mir-3073b, mmu-mir-7227, mmu-mir-7118, mmu-mir-501, mmu-mir-331, mmu-mir-6986, mmu-mir-12200, mmu-mir-1896, mmu-mir-3068, mmu-mir-12199, mmu-mir-467a-3, mmu-mir-7675, mmu-mir-3154, mmu-mir-6376, mmu-mir-6946, mmu-mir-6976,
mmu-mir-449b, mmu-mir-6991, mmu-mir-6967-2, mmu-mir-1902, mmu-mir-7038, mmu-mir-7012, mmu-mir-671, mmu-mir-208b, mmu-mir-5104, mmu-mir-125b-2, mmu-mir-6971, mmu-mir-216c, mmu-mir-761, mmu-mir-7053, mmu-mir-7031, mmu-mir-669n, mmu-mir-2139, mmu-mir-6949, mmu-mir-7034, mmu-mir-710, mmu-mir-3962, mmu-mir-199a-2, mmu-mir-669a-11, mmu-mir-6960, mmu-mir-7051,
mmu-mir-7072, mmu-mir-133a-1, mmu-mir-6982, mmu-mir-98, mmu-mir-101c, mmu-mir-1843b, mmu-mir-466i, mmu-mir-204, mmu-mir-7657, mmu-mir-27a, mmu-mir-338, mmu-mir-455, mmu-mir-7017, mmu-mir-6990, mmu-mir-1963, mmu-mir-466f-2, mmu-mir-8093, mmu-mir-6537, mmu-mir-6952, mmu-mir-678, mmu-mir-342, mmu-mir-467a-4, mmu-mir-692-1, mmu-mir-6403, mmu-mir-466h,
mmu-mir-190a, mmu-mir-7073, mmu-mir-3572, mmu-mir-1930, mmu-mir-6939, mmu-mir-1b, mmu-mir-203, mmu-mir-709, mmu-mir-30a, mmu-mir-466b-8, mmu-mir-7115, mmu-mir-7669, mmu-mir-6907, mmu-mir-3098, mmu-mir-192, mmu-mir-1938, mmu-mir-101a, mmu-mir-872, mmu-mir-7667, mmu-mir-6917, mmu-mir-6913, mmu-mir-301b, mmu-mir-7220, mmu-mir-1900, mmu-mir-330,
mmu-mir-694, mmu-mir-7243, mmu-mir-6920, mmu-mir-1839, mmu-mir-669i, mmu-mir-1945, mmu-mir-687, mmu-mir-290b, mmu-mir-126b, mmu-mir-1941, mmu-mir-7092, mmu-mir-425, mmu-mir-7016, mmu-mir-12178, mmu-mir-100, mmu-mir-466b-4, mmu-mir-7665, mmu-mir-615, mmu-mir-292b, mmu-mir-6898, mmu-mir-704, mmu-mir-6386, mmu-mir-7689, mmu-mir-7646, mmu-mir-150,
mmu-mir-8114, mmu-mir-669h, mmu-mir-669a-7, mmu-mir-5125, mmu-mir-8101, mmu-mir-3473a, mmu-mir-7078, mmu-mir-6905, mmu-mir-708, mmu-mir-28a, mmu-mir-9-1, mmu-mir-24-2, mmu-mir-19a, mmu-mir-1192, mmu-mir-33, mmu-mir-3089, mmu-mir-339, mmu-mir-693, mmu-mir-3077, mmu-mir-7002, mmu-mir-103-2, mmu-mir-669f, mmu-mir-1958, mmu-mir-183, mmu-mir-1982,
mmu-mir-1224, mmu-mir-5625, mmu-mir-5135, mmu-mir-7662, mmu-mir-12192, mmu-mir-466f-4, mmu-mir-7658, mmu-mir-29b-1, mmu-mir-700, mmu-mir-466c-2, mmu-mir-6909, mmu-mir-467a-6, mmu-mir-7212, mmu-mir-223, mmu-mir-12181, mmu-mir-350, mmu-mir-1967, mmu-mir-6954, mmu-mir-5121, mmu-mir-7045, mmu-mir-6967-1, mmu-mir-1188, mmu-mir-301a, mmu-mir-873b, mmu-mir-6993,
mmu-mir-7021
